Organism: Drosophila melanogaster
Source: Gene Ontology annotations
Aspect: molecular function
Evidence codes: IDA direct assay

Genes annotated directly (1):
- AGO2 (Argonaute 2): enables, IDA (part of RNAi-mediated antiviral immune response; part of siRNA-mediated gene silencing by mRNA destabilization) PMID:30308158

Complexes and other annotated entities (1):
- siRNA RISC-loading complex, R2D2 variant: enables, IDA PMID:20639883

GO term: endoribonuclease activity, cleaving siRNA-paired mRNA
Catalysis of the endonucleolytic cleavage of the mRNA in a double-stranded RNA molecule formed by the base pairing of an mRNA with an siRNA, yielding 5'-phosphomonoesters.
Identifier: GO:0070551
Parent terms: is a RNA endonuclease activity producing 5'-phosphomonoesters, hydrolytic mechanism
